DNA/DNA annealing activity
Schizosaccharomyces pombe, Gene Ontology annotations

An activity that facilitates the formation of a complementary double-stranded DNA molecule.

Identifier: GO:1990814
Synonyms: DNA reannealing activity
Parent terms: is a single-stranded DNA binding; is a catalytic activity, acting on DNA; is a annealing activity
Aspect: molecular function
Evidence codes: IDA direct assay

Genes annotated directly (4):
- cnd3 (condensin complex non-SMC subunit Cnd3): contributes to, IDA PMID:25520186
- cut14 (condensin complex SMC subunit Smc2): contributes to, IDA PMID:22645654; IDA PMID:25520186; IDA (part of mitotic chromosome condensation) PMID:9285594
- cut3 (condensin complex SMC subunit Smc4): contributes to, IDA (part of mitotic chromosome condensation) PMID:9285594
- pfh1 (DNA repair and recombination protein): enables, IDA PMID:30053106
